Organism: Mus musculus
Source: Enrichr library MGI Mammalian Phenotype 2017
Set type: genes associated with a phenotype

Genes (38):
Bcor Brca1 Cdh5 Dll1 Ehmt1 Eng Ep300 Fn1 Folr1 Hes7 Hif1a Hira Itga5 Lrp6 Mecom Mef2c Mesp2 Mib1 Mgat1 Msgn1 Nkx2-5 Nr2f2 Nr6a1 Nrarp Paxip1
Ptpn11 Rad17 Rasa1 Rbl2 Rev3l Ripply2 Supt20 T Tal1 Tenm4 Vps26a Wasf2 Wnt3a

Gene list: MP:0001689 incomplete somite formation
